# ventriculo bulbo valve morphogenesis

Organism: Danio rerio
Source: Gene Ontology annotations
Aspect: biological process
Evidence codes: IMP mutant phenotype

The process in which the structure of the ventriculo bulbo valve is generated and organized.

Genes annotated directly (3):
- hoxa1a (homeobox A1a): acts upstream of or within, IMP PMID:36941270
- hoxb1b (homeobox B1b): acts upstream of or within, IMP PMID:36941270
- rad21a (RAD21 cohesin complex component a): acts upstream of or within, IMP PMID:26420840

Identifier: GO:0003187
Parent terms: is a heart valve morphogenesis; part of ventriculo bulbo valve development
